GO term: protein lysine deacetylase activity
Species: Gallus gallus
Database: Gene Ontology annotations
Description: Catalysis of the reaction: Removal of an acetyl group from a lysine residue in a protein.
Identifier: GO:0033558
Synonyms: protein deacetylase activity
Parent terms: is a deacetylase activity; is a catalytic activity, acting on a protein
Child terms with annotated genes: histone deacetylase activity (19); tubulin deacetylase activity (1)
Aspect: molecular function
Evidence codes: IEA electronic annotation; ISS sequence or structural similarity

Genes annotated directly (3):
- HDAC3 (histone deacetylase 3): enables, IEA; ISS
- HDAC2 (histone deacetylase 2): enables, IEA; ISS
- HDAC1 (histone deacetylase 1): enables, ISS; IEA

Genes annotated directly: enables, IEA (6):
- HDAC10 (histone deacetylase 10)
- HDAC7 (histone deacetylase 7)
- HDAC8 (histone deacetylase 8)
- HDAC9 (histone deacetylase 9)
- SIRT1 (sirtuin 1)
- SIRT2 (sirtuin 2)

Further genes annotated to more specific terms (10):
- HDAC11 (histone deacetylase 11)
- HDAC4 (histone deacetylase 4)
- MIER1 (MIER1 transcriptional regulator)
- MIER2 (MIER family member 2)
- PCYT2 (phosphate cytidylyltransferase 2, ethanolamine)
- SIRT3 (sirtuin 3)
- SIRT4 (sirtuin 4)
- SIRT5 (sirtuin 5)
- SIRT6 (sirtuin 6)
- SUDS3 (SDS3 homolog, SIN3A corepressor complex component)
